Organism: Homo sapiens
Source: DisGeNET, curated associations
Class: Disease or Syndrome

Associated genes (10):
- MFN2 (mitofusin 2): score 0.50; GENOMICS_ENGLAND; 1 papers
- SLC25A46 (solute carrier family 25 member 46): score 0.44; CTD; 1 papers
- DNM1L (dynamin 1L): score 0.42; CTD; 1 papers
- NMNAT1 (nicotinamide nucleotide adenylyltransferase 1): score 0.41; CTD; 1 papers
- NDUFS3 (NADH:ubiquinone oxidoreductase core subunit S3): score 0.40; CTD; 1 papers
- TBCD (tubulin folding cofactor D): score 0.40; CTD; 1 papers
- PIGQ (phosphatidylinositol glycan anchor biosynthesis class Q): score 0.40; GENOMICS_ENGLAND; 1 papers
- ABHD12 (abhydrolase domain containing 12, lysophospholipase): score 0.40; GENOMICS_ENGLAND; 1 papers
- ATAD3A (ATPase family AAA domain containing 3A): score 0.40; GENOMICS_ENGLAND; 1 papers
- SLBP (stem-loop histone mRNA binding protein): score 0.30; CTD; 1 papers

Disease: Optic Atrophy
UMLS: C0029124
